Relations of Homo sapiens B9D2 in curated interaction databases, through Pathway Commons

B9D2 interacts with ALKBH7 (IntAct/BioGRID) [PMID 32296183]; ANKRD40 (BioGRID) [PMID 33961781]; ANP32A (IntAct/BioGRID) [PMID 26638075]; ARID1B (IntAct/BioGRID) [PMID 26638075]; B9D1 (IntAct/BioGRID) [PMID 26638075, 27173435, 32726168, 33961781]; BCOR (IntAct/BioGRID) [PMID 26638075]; CC2D2A (IntAct/BioGRID) [PMID 26638075, 33961781]; CCAR2 (IntAct/BioGRID) [PMID 26638075]; CKB (IntAct/BioGRID) [PMID 26638075]; CNOT7 (IntAct/BioGRID) [PMID 26638075]; CPSF7 (IntAct/BioGRID) [PMID 26638075]; DCAF7 (IntAct/BioGRID) [PMID 26638075]; DNMT1 (IntAct/BioGRID) [PMID 26638075]; EIF4ENIF1 (IntAct/BioGRID) [PMID 26638075]; FUBP3 (IntAct/BioGRID) [PMID 26638075]; GRIP1 (IntAct/BioGRID) [PMID 26638075]; HNF4A (BIND) [PMID 14988562]; HNRNPM (IntAct/BioGRID) [PMID 26638075]; IBTK (IntAct/BioGRID) [PMID 26638075]; IFT70B (IntAct) [PMID 21602787]; INVS (IntAct) [PMID 21602787]; KDM1A (IntAct/BioGRID) [PMID 26638075]; LEMD3 (IntAct/BioGRID) [PMID 26638075]; LIN54 (IntAct/BioGRID) [PMID 26638075]; MATR3 (IntAct/BioGRID) [PMID 26638075].
B9D2 interacts with MKS1 (IntAct/BioGRID) [PMID 26638075, 32726168, 33961781]; MOB4 (IntAct/BioGRID) [PMID 26638075]; MTR (IntAct/BioGRID) [PMID 26638075]; NCOA5 (IntAct/BioGRID) [PMID 26638075]; NOP58 (IntAct/BioGRID) [PMID 26638075]; NUP107 (IntAct/BioGRID) [PMID 26638075]; NUP133 (IntAct/BioGRID) [PMID 26638075]; NUP153 (IntAct/BioGRID) [PMID 26638075]; NUP160 (IntAct/BioGRID) [PMID 26638075]; NUP43 (IntAct/BioGRID) [PMID 26638075]; NUP50 (IntAct/BioGRID) [PMID 26638075]; NUP58 (IntAct/BioGRID) [PMID 26638075]; NUP85 (IntAct/BioGRID) [PMID 26638075]; NUP98 (IntAct/BioGRID) [PMID 26638075]; P4HA3 (IntAct/BioGRID) [PMID 32296183]; PARN (BioGRID) [PMID 33961781]; PASK (IntAct/BioGRID) [PMID 26638075]; PCGF1 (IntAct/BioGRID) [PMID 26638075]; PLEKHA7 (IntAct/BioGRID) [PMID 32296183]; PPIH (IntAct/BioGRID) [PMID 26638075]; PWP2 (IntAct/BioGRID) [PMID 26638075]; QARS1 (IntAct/BioGRID) [PMID 32296183]; RAVER1 (IntAct/BioGRID) [PMID 26638075]; RBM12B (IntAct/BioGRID) [PMID 26638075]; RBM20 (IntAct/BioGRID) [PMID 26638075].
B9D2 interacts with RCOR1 (IntAct/BioGRID) [PMID 26638075]; RGPD3 (IntAct/BioGRID) [PMID 26638075]; RPRD2 (IntAct/BioGRID) [PMID 26638075]; SAXO4 (IntAct/BioGRID) [PMID 32296183]; SEC13 (IntAct/BioGRID) [PMID 26638075]; SPAG8 (IntAct/BioGRID) [PMID 32296183]; SRSF10 (IntAct/BioGRID) [PMID 26638075]; SUGP2 (IntAct/BioGRID) [PMID 26638075]; TASOR (IntAct/BioGRID) [PMID 26638075]; TCTN1 (IntAct/BioGRID) [PMID 28514442, 33961781]; TCTN2 (IntAct/BioGRID) [PMID 26638075, 33961781]; TCTN3 (IntAct/BioGRID) [PMID 26638075]; TJP1 (IntAct/BioGRID) [PMID 26638075]; TLX3 (IntAct/BioGRID) [PMID 32296183]; TMEM231 (IntAct/BioGRID) [PMID 26186194, 27173435, 28514442, 33961781]; TNRC6B (IntAct/BioGRID) [PMID 26638075]; UBB (BioGRID) [PMID 33961781]; VPS25 (IntAct/BioGRID) [PMID 32296183]; WDR33 (IntAct/BioGRID) [PMID 26638075]; YLPM1 (IntAct/BioGRID) [PMID 26638075]; YTHDF1 (IntAct/BioGRID) [PMID 26638075]; YTHDF2 (IntAct/BioGRID) [PMID 26638075]; YTHDF3 (IntAct/BioGRID) [PMID 26638075]; ZNF318 (IntAct/BioGRID) [PMID 26638075]; ZNF326 (IntAct/BioGRID) [PMID 26638075].
B9D2 is in a complex with AHI1 (IntAct) [PMID 14681455, 22179047, 28401750, 32726168]; B9D1 (IntAct) [PMID 14681455, 22179047, 28401750, 32726168]; CC2D2A (IntAct) [PMID 14681455, 22179047, 28401750, 32726168]; MKS1 (IntAct) [PMID 14681455, 22179047, 28401750, 32726168]; TCTN1 (IntAct) [PMID 14681455, 22179047, 28401750, 32726168]; TCTN2 (IntAct) [PMID 14681455, 22179047, 28401750, 32726168]; TCTN3 (IntAct) [PMID 14681455, 22179047, 28401750, 32726168]; TMEM107 (IntAct) [PMID 14681455, 22179047, 28401750, 32726168]; TMEM17 (IntAct) [PMID 14681455, 22179047, 28401750, 32726168]; TMEM216 (IntAct) [PMID 14681455, 22179047, 28401750, 32726168]; TMEM231 (IntAct) [PMID 14681455, 22179047, 28401750, 32726168]; TMEM237 (IntAct) [PMID 14681455, 22179047, 28401750, 32726168]; TMEM67 (IntAct) [PMID 14681455, 22179047, 28401750, 32726168].